Organism: Danio rerio
Source: ZFIN single-gene phenotypes, by affected structure or process
Aspect: biological process

Genes whose perturbation gives this phenotype (2):
- adcyap1r1a (ADCYAP receptor type Ia): (process quality) adcyap1r1a<wz18/wz18> (TL) ZDB-PUB-200615-3
- nos1 (nitric oxide synthase 1 (neuronal)): (occurrence) nos1<sh336/sh336> ZDB-PUB-170928-4

Phenotype: response to environmental enrichment
Any process that results in a change in state or activity of an organism (in terms of movement, secretion, enzyme production, gene expression, etc.) as a result of the provision of a combination of complex inanimate and social stimulations in the organism's housing environment.
Identifier: GO:0090648
Parent terms: is a response to external stimulus
